Phenotype: abnormal parasympathetic postganglionic fiber morphology
Species: Mus musculus
Database: Mouse Genome Informatics, Mammalian Phenotype annotations of single-gene genotypes
Description: any structural anomaly of any or all of the cholinergic axonal fibers projecting from a parasympathetic ganglion to an effector organ
Identifier: MP:0008313
Synonyms: abnormal parasympathetic postganglionic fibre morphology
Parent terms: is a abnormal parasympathetic system morphology

Genes whose perturbation gives this phenotype (3):
- Gfra2 (glial cell line derived neurotrophic factor family receptor alpha 2): Gfra2<tm1Msa>/Gfra2<tm1Msa> PMID:10069331
- Ret (ret proto-oncogene): Ret<tm1Cos>/Ret<tm1Cos> PMID:10974669
- Nrtn (neurturin): Nrtn<tm1Jmi>/Nrtn<tm1Jmi> PMID:10069332
